GO term: energy homeostasis
Species: Danio rerio
Database: Gene Ontology annotations
Description: Any process involved in the balance between food intake (energy input) and energy expenditure.
Identifier: GO:0097009
Parent terms: is a multicellular organismal-level homeostasis
Child terms with annotated genes: response to dietary excess (2)
Aspect: biological process
Evidence codes: IBA biological aspect of ancestor; IDA direct assay; IEA electronic annotation; IMP mutant phenotype; ISS sequence or structural similarity

Genes annotated directly (8):
- ampd2a (adenosine monophosphate deaminase 2a): involved in, IEA
- ampd2b (adenosine monophosphate deaminase 2b): involved in, IEA
- cpt1b (carnitine palmitoyltransferase 1B (muscle)): acts upstream of or within, IMP PMID:32720689
- mc4r (melanocortin 4 receptor): involved in, IDA PMID:23869017
- metrnla (meteorin like, glial cell differentiation regulator a): involved in, ISS; IBA
- mrap2a (melanocortin 2 receptor accessory protein 2a): involved in, IMP PMID:23869017
- mrap2b (melanocortin 2 receptor accessory protein 2b): involved in, IMP PMID:23869017
- slc7a10b (solute carrier family 7 member 10b): acts upstream of or within, IMP PMID:33408126

Genes annotated directly: involved in, ISS (5):
oma1, aldh7a1, tsku, pm20d1.2, pm20d1.1

Genes annotated directly: involved in, IBA (5):
- si:dkey-93h22.8 (si:dkey-93h22.8)
- ppargc1b (peroxisome proliferator-activated receptor gamma, coactivator 1 beta)
- pprc1 (PPARG related coactivator 1)
- pparda (peroxisome proliferator-activated receptor delta a)
- metrnlb (meteorin like, glial cell differentiation regulator b)

Further genes annotated to more specific terms (1):
gdf15
